Organism: Homo sapiens
Source: Harmonizome dataset DISEASES Text-mining Gene-Disease Association Evidence Scores
Set type: disease
Association: gene-disease associations from automated text-mining of biomedical literature
Measurement: association by text-mining

Genes (13):
- ADA (adenosine deaminase)
- TBP (TATA-box binding protein)
- CD52 (CD52 molecule)
- LYZ (lysozyme)
- IL10 (interleukin 10)
- PTGER4 (prostaglandin E receptor 4)
- NELFCD (negative elongation factor complex member C/D)
- SMUG1 (single-strand-selective monofunctional uracil-DNA glycosylase 1)
- CABIN1 (calcineurin binding protein 1)
- CD4 (CD4 molecule)
- HSPD1 (heat shock protein family D (Hsp60) member 1)
- POMC (proopiomelanocortin)
- PRTN3 (proteinase 3)

Set: pericardial tuberculosis
An extrapulmonary tuberculosis that is located_in pericardium resulting in acute pericarditis, chronic pericardial effusion, cardiac tamponade or pericardial constriction. (Human Disease Ontology, DOID_4962)
